Disease: Follicular adenoma
Species: Homo sapiens
Database: DisGeNET, curated associations
UMLS: C0205647
Class: Neoplastic Process

Associated genes (36):
- TP53 (tumor protein p53): score 0.34; CTD; 1 papers
- TSHR (thyroid stimulating hormone receptor): score 0.34; CTD; 1 papers
- CTNNB1 (catenin beta 1): score 0.32; CTD; 2 papers
- IGF1 (insulin like growth factor 1): score 0.31; CTD; 1 papers
- KRAS (KRas proto-oncogene, GTPase): score 0.31; CTD; 4 papers
- ALOX5 (arachidonate 5-lipoxygenase): score 0.30; CTD; 1 papers
- APC (APC regulator of Wnt signaling pathway): score 0.30; CTD; 5 papers
- ATP1A1 (ATPase Na+/K+ transporting subunit alpha 1): score 0.30; CTD; 2 papers
- ATP2A3 (ATPase sarcoplasmic/endoplasmic reticulum Ca2+ transporting 3): score 0.30; CTD; 1 papers
- ATP2B3 (ATPase plasma membrane Ca2+ transporting 3): score 0.30; CTD; 1 papers
- BCL2 (BCL2 apoptosis regulator): score 0.30; CTD; 2 papers
- BCL2L1 (BCL2 like 1): score 0.30; CTD; 1 papers
- CACNA1D (calcium voltage-gated channel subunit alpha1 D): score 0.30; CTD; 2 papers
- CYP1B1 (cytochrome P450 family 1 subfamily B member 1): score 0.30; CTD; 1 papers
- GJA1 (gap junction protein alpha 1): score 0.30; CTD; 1 papers
- GJB1 (gap junction protein beta 1): score 0.30; CTD; 1 papers
- KCNJ5 (potassium inwardly rectifying channel subfamily J member 5): score 0.30; CTD; 2 papers
- MTRR (5-methyltetrahydrofolate-homocysteine methyltransferase reductase): score 0.30; CTD; 1 papers
- MUC2 (mucin 2, oligomeric mucus/gel-forming): score 0.30; CTD; 1 papers
- NF1 (neurofibromin 1): score 0.30; CTD; 1 papers
- PRL (prolactin): score 0.30; CTD; 2 papers
- PTMA (prothymosin alpha): score 0.30; CTD; 1 papers
- SELENOP (selenoprotein P): score 0.30; CTD; 1 papers
- SLC19A1 (solute carrier family 19 member 1): score 0.30; CTD; 1 papers
- TCN2 (transcobalamin 2): score 0.30; CTD; 1 papers
- TXNRD1 (thioredoxin reductase 1): score 0.30; CTD; 1 papers
- VHL (von Hippel-Lindau tumor suppressor): score 0.30; CTD; 1 papers
- AIP (AHR interacting HSP90 co-chaperone): score 0.30; CTD; 1 papers
- ABCG2 (ATP binding cassette subfamily G member 2 (JR blood group)): score 0.30; CTD; 1 papers
- SUZ12 (SUZ12 polycomb repressive complex 2 subunit): score 0.30; CTD; 1 papers
- AMACR (alpha-methylacyl-CoA racemase): score 0.30; CTD; 1 papers
- TRPM7 (transient receptor potential cation channel subfamily M member 7): score 0.30; CTD; 1 papers
- MIR144 (microRNA 144): score 0.30; CTD; 1 papers
- MIR345 (microRNA 345): score 0.30; CTD; 1 papers
- MIR425 (microRNA 425): score 0.30; CTD; 1 papers
- MIR497 (microRNA 497): score 0.30; CTD; 1 papers
